microRNA set: positive regulation of cellular component movement
Species: Homo sapiens
Database: miEAA, miRPathDB GO Biological process mature

microRNAs (78):
- hsa-miR-1-3p
- hsa-miR-101-3p
- hsa-miR-106a-5p
- hsa-miR-1178-5p
- hsa-miR-1181
- hsa-miR-124-3p
- hsa-miR-1255a
- hsa-miR-1255b-5p
- hsa-miR-125a-5p
- hsa-miR-125b-1-3p
- hsa-miR-126-3p
- hsa-miR-128-3p
- hsa-miR-132-3p
- hsa-miR-133b
- hsa-miR-135a-5p
- hsa-miR-138-5p
- hsa-miR-139-5p
- hsa-miR-140-5p
- hsa-miR-143-3p
- hsa-miR-144-3p
- hsa-miR-145-5p
- hsa-miR-146a-5p
- hsa-miR-148a-3p
- hsa-miR-152-3p
- hsa-miR-153-3p
- hsa-miR-155-5p
- hsa-miR-181a-5p
- hsa-miR-182-5p
- hsa-miR-184
- hsa-miR-185-5p
- hsa-miR-199a-3p
- hsa-miR-199a-5p
- hsa-miR-200b-3p
- hsa-miR-200c-3p
- hsa-miR-203a-3p
- hsa-miR-204-5p
- hsa-miR-205-5p
- hsa-miR-206
- hsa-miR-21-5p
- hsa-miR-218-5p
- hsa-miR-22-3p
- hsa-miR-223-3p
- hsa-miR-224-5p
- hsa-miR-23a-3p
- hsa-miR-23b-3p
- hsa-miR-26a-5p
- hsa-miR-27a-3p
- hsa-miR-297
- hsa-miR-29a-3p
- hsa-miR-29b-1-5p
- hsa-miR-29b-3p
- hsa-miR-29c-3p
- hsa-miR-30a-3p
- hsa-miR-30a-5p
- hsa-miR-31-3p
- hsa-miR-31-5p
- hsa-miR-33a-5p
- hsa-miR-34a-5p
- hsa-miR-34c-5p
- hsa-miR-376c-3p
- hsa-miR-422a
- hsa-miR-429
- hsa-miR-4456
- hsa-miR-448
- hsa-miR-451a
- hsa-miR-452-5p
- hsa-miR-486-5p
- hsa-miR-5003-5p
- hsa-miR-509-3-5p
- hsa-miR-543
- hsa-miR-574-3p
- hsa-miR-625-3p
- hsa-miR-630
- hsa-miR-647
- hsa-miR-663a
- hsa-miR-6825-3p
- hsa-miR-7-1-3p
- hsa-miR-9-5p
